Organism: Homo sapiens
Source: Human Protein Atlas

Genes (1902):
PNLIPRP3, IGKV1D-16, PPY, REG1A, SCGB3A2, ANOS1, FCRL5, IGLV4-69, PTX4, TNFSF13B, PSG8, TMPRSS4, ST6GAL1, PTPRZ1, C1QTNF9, HYAL3, PLA2G12B, TREM1, PRSS57, CCL21, ADAMTS8, AMY2B, LRRC17, CALCB, SAA4,
ANXA1, WFDC8, IGLV11-55, IL16, PSG9, NPVF, HTRA4, APP, PLAU, CRHBP, CXADR, IGKV1D-8, DEFB125, GHR, PRG4, PLAC1, METTL24, FDCSP, WNT3, IGHJ1, PCDHA6, LY6G5C, ZG16B, LCN12, PGLYRP2,
IL18, WNT11, IGLV2-18, SFRP1, CLUL1, CRISP1, SFTA2, OSM, PPIA, RSPRY1, RNASE4, GFOD2, IGFL3, CSPG5, SRPX, BCAN, TNFAIP6, MATN3, FLT3LG, SCRG1, COL19A1, PLA2G1B, GLB1L2, C5orf46, FBXO45,
NPNT, CMA1, ADAMTS7, IL22RA2, ARTN, CCDC126, KLK6, ADAMTS18, GCG, ANGPTL5, CORT, SERPINA6, NCAN, ENDOD1, CNMD, ADAM28, TCN1, PTN, CCL3, TNFRSF1B, LIPC, TNFSF15, IGKV2-40, IL11, CREG1,
IGLV2-8, MIA, APOA5, LAMB2, BPIFB6, NTN4, FCN1, SMOC1, CFC1, PCSK5, ARSK, TFRC, C6orf120, SFTPA1, CSH1, BMP2, CCL26, IGKV1-39, LAMA1, CCL23, ITM2B, VEGFA, ISG15, CHL1, ITIH1,
AMELY, C15orf61, SFTPC, APOM, ISM2, KLK5, TAFA1, TNXB, GUCA2A, IL4I1, NOTUM, IGHV1-18, AOAH, RNASE2, ECRG4, IFNA8, WFDC5, DEFB128, FLT4, NUCB1, CSF3, FGL1, CHIT1, FAS, CCL3L3,
EMILIN2, CPZ, VWC2, MSMB, IGLV4-60, AMH, SULF1, OSTN, LEAP2, IL33, CRIPTO, COL20A1, IGLV7-43, THSD4, C16orf89, TOR2A, AMN, PRSS27, EPPIN, HSPG2, BMP3, OTOL1, LUM, MAMDC2, CD163,
PLA2G2E, OBP2B, SEMA3E, IGHV4-61, MMP17, CCL20, IFNA21, SERPINF1, VCAM1, TGFB2, AGER, INSL3, PSG1, FLT1, RNASE10, NMU, GDF5, CSF1, VWA7, TMPRSS11E, MAN2B2, VMO1, IGHV3-33, DNASE1, IGKV1D-17,
CD48, HYAL1, HHIPL1, FGFR3, NXPH3, BPIFB4, CSTL1, CHAD, SPARCL1, FGG, CTF1, C1QTNF7, DHH, TAC4, SLIT3, DHRS7C, C7, SEMA3F, F10, FNDC7, GALP, UCMA, NPPA, CCDC134, PXDN,
EGFL6, FGF4, WNT1, RPTN, SLPI, INHBE, CLEC11A, SLIT1, ADAMTSL3, SPON1, IL12B, KLK7, CHRD, IFNW1, PLA2R1, THBS1, HTN1, IGHV4-59, WNT2B, LAMA3, IGFBP1, CCBE1, IGLV3-22, AMBP, IGFBP6,
FRZB, CST4, FMOD, PSG4, ANGPTL4, MMP19, DEFB129, CPXM2, PON1, IGKV1D-37, COL8A2, PAEP, FSTL3, IGLV3-21, IGFALS, C6orf15, FBN3, WFIKKN1, SMR3A, ELANE, IGHV1-46, EGFLAM, MMP28, BPIFB3, DMBT1,
APOH, PRH2, ITIH2, PTPRJ, CSHL1, ZPBP2, LYZL6, NECTIN1, IGKV3D-7, ARSJ, PCSK1N, CXCL13, IGKV1D-33, MIF, CREG2, TIMP2, GLB1L, CDSN, AMY1B, NPB, PRTN3, TTR, CGB2, IGLC7, IGHV3-73,
EDIL3, SPINK7, TNN, FBN1, PDYN, NPPC, EFNA4, FGF21, PLGLB1, MATN2, SDC4, IL40, ADAMTS14, PSG5, TF, IGF1, APOO, CP, HMCN2, LGALS3, GLT1D1, LIPH, DEFB103A, HSD11B1L, LAMA2,
GPR15LG, EYS, KNG1, F8, NPC2, COL9A1, MUC7, PGRMC2, GATD1, LYG2, IGKV3D-11, C1QBP, CCL8, CBLN1, TNFSF13, SPACA7, DIPK2B, OOSP2, GDF7, ADAMTS9, IGHE, NOTCH2NLB, DEFB126, PTH2, IL9,
IL21, EFNA1, MUC13, C6orf58, FGFBP3, WNT16, VIT, GDF15, DEFB4A, CRISP2, CHRDL1, ELSPBP1, OTOGL, CCL4, ADAMTSL2, A2M, DEFB130B, SEMG2, ACRBP, ADAM9, FETUB, PNOC, IGKV1-12, ERAP1, FCN2,
CCK, HAPLN2, C1QTNF12, SMR3B, TG, C8G, NBL1, HAPLN4, HCRT, IL32, NRP2, LAMC1, LOC102723407, LYZL1, RETNLB, IGLV5-52, WFIKKN2, MISO1, PYY, ADAMTS6, C3, BSPH1, ZBED3, PRG2, DHRS11,
THNSL2, MMRN1, IGLV3-19, IL1RAP, DEFB114, DHRS13, NMS, DEFB132, WFDC11, LIPN, DEFB116, SCUBE3, IL3, IL37, CLPSL1, DEFB115, KLK4, ADAMTS19, DEFB113, XYLT1, EMID1, MUC16, FCGR3A, IFNA1, FAM3D,
LECT2, THBS3, METRN, PRSS12, WNT8A, CD6, ANGPTL6, IGKV1-6, IGLV3-10, IGLJ1, SPON2, LAIR2, FAM180A, PNLIP, COMP, CCL14, RAET1G, EDA, PTPRR, FSHB, IGLL1, DEFB109B, AADACL2, IGHV1-2, SERPING1,
TNFSF11, ADGRE5, DEFB105A, ITGBL1, ADGRE3, TAFA5, C1QTNF3, SERPINA11, BPIFA3, NPIPB7, IGKV2D-28, HABP2, CCL5, CCL4L2, RSPO3, DEFA1B, UCN, AHSG, COL18A1, PODNL1, SPOCK2, SFTPA2, ADAMTS5, KISS1, KLK10,
PLAC9, CCDC3, CFHR4, TFF2, IFNA16, IGFL2, LYZL4, IL1B, GZMH, SLITRK1, IFNA4, SCGB1D1, NOTCH2NLA, PGLYRP1, C5, ENPP3, TEX101, DEFB104B, ORM2, ADAMDEC1, IGFBP7, GPX1, MUC4, CRH, NDP,
MUC5AC, BPIFA2, ACR, CARTPT, IGKC, MATN4, S100A4, SCGB1D2, PLG, VASH2, ACE2, GDF3, TREML4, DPT, GZMM, FGFBP1, IFNA6, DEFB1, GH1, CCL27, ACE, CXCL2, VIP, NAXE, CSH2,
CST7, TSHB, AFM, CXCL16, TEK, LAMB3, ASGR1, COL4A5, ERVMER34-1, CCDC80, GDF2, WDR25, NPTX1, WFDC2, IBSP, CFC1B, PGA3, CD14, IGKV1D-12, CRLF1, CUTA, MUC20, IL1R2, THPO, S100A9,
POSTN, TNFSF12, NGF, GDF6, FREM1, PLA2G7, GDF9, SPP2, PGLYRP4, C2orf66, PRLH, BGLAP, CXCL1, CD74, TNFRSF1A, SEMA3B, SFRP2, OLFM3, VWA1, WNT5B, THSD7A, PAMR1, GLTPD2, IGLV3-9, IFNL2,
NRN1L, BMP8B, MFAP4, SERPINA3, IL15, LAMA4, CXCL11, MUC6, PAPLN, SMIM20, OLFML2A, CCL24, EREG, IL36B, SPINT3, CPA5, VEGFB, WNT7B, LAMB1, IL24, PRSS37, EGFL8, PLOD3, PRSS35, S100A13,
EDDM3B, DEFB108B, DKK4, C1orf56, COL28A1, PEBP4, COL4A1, UTS2, HP, SPACA5B, CXCL3, PRR4, IGLV5-48, PRSS54, ECM2, COL3A1, PRR27, IGKV1-17, OOSP4B, TGM2, IGHV2-70D, AZU1, IGLC1, FUT6, TREM2,
DHRSX, SERPIND1, RNASE8, GPHB5, CFI, FCGBP, APOL1, INS-IGF2, CES5A, KCP, IGHV3-66, BTLA, DEFB124, ADGRF1, RNASE13, F2, SPINK1, ADAMTSL5, OLFML1, ANGPT2, SPINK6, LIPK, F5, AGRN, CRISPLD1,
TNFRSF6B, KLK14, AGT, PON2, IFNA17, SCGB1D4, OTOA, INSL6, IGHV6-1, FBLN2, SRPX2, IGKV1D-13, EDN1, MATN1, PRSS22, IGLV1-36, SERPINA7, APOB, FGL2, TIMP4, SOSTDC1, PODN, IGHV3-21, RLN2, IGKV1-37,
RNASE9, CD44, IGKV2-24, WNT5A, S100A8, LIF, CGA, AOC1, MSTN, LCN2, IFNA10, C14orf93, FGF19, CLCA1, PVR, IL20, IFNA14, IZUMO4, SCG5, LY96, CYB5D2, REG1B, MASP2, SHBG, CCL22,
FGF22, C1QTNF8, LTBP3, ADAMTS1, PTGDS, GPX3, CST6, CSN1S1, DEFB131A, OVCH1, CCL18, CBLN2, ALCAM, CTSB, FGF2, NXPH4, MANF, FN1, IGKV2D-24, ANGPTL1, C1orf54, ITIH5, CFHR3, ENDOU, EGFR,
IFNA5, A2ML1, LPA, PDGFRL, ISLR, PSG7, ENPP2, WFDC10A, FBLN1, DSPP, IGHV3-72, C1QTNF6, R3HDML, CHRDL2, WFDC13, AKR1B10, WNT10A, IGHV3-15, PENK, FAM177A1, SCGB2A1, IL6ST, UMOD, COL1A2, SORL1,
HLA-G, PRB2, DPP7, PGC, SERPINA4, EMILIN3, NRP1, SMPDL3B, ABI3BP, F9, LIPF, IMPG2, DEFB107A, CXCL6, NPFF, ANGPTL8, NRG3, GZMK, KERA, SERPINA5, AVP, TUFT1, IGHG2, CTSD, F12,
SERPINC1, RTBDN, CST11, ERFE, POLGARF, VCAN, RNPEP, SERPINA12, PSAPL1, SERPINA9, CEMIP, FBN2, CD40, C1QTNF2, PAPPA, GC, IGHV3-30, MBL2, CXCL14, TWSG1, WFDC3, CCN4, FAM3C, PAPPA2, ABO,
IL18BP, HHIP, IGHV4-39, IMPG1, IGKV3-11, OPRPN, AIMP1, DEFB110, SPAG11A, TXNDC16, IGKV2-30, IGKJ1, COL5A2, CFP, PDGFD, S100B, IGLV3-25, IL27, RSPO1, IGHV3-16, KLK1, LTF, MFAP2, CPA1, IGLV1-47,
CYTL1, ITLN2, PPIB, FGF17, FAM20A, IL2, CDCP2, NECTIN4, GPLD1, IL31, TECTA, WFDC12, ATRN, COLQ, VWA2, PLTP, SCGB3A1, NCAM1, VWCE, TULP2, SPRR2A, LAD1, IGHV3-48, LCAT, MMP7,
ENSG00000267335, COL6A5, C1QL1, EMC10, NUCB2, TAC3, TGFBR3, GLDN, PRB4, AEBP1, CILP, ARSI, EQTN, TIMP3, TGFB3, PSPN, SPINK2, IL17D, CA11, IGHV3-35, TFF3, FGF23, INSL4, HGF, MMP16,
TFPI2, DEFB4B, ERBB3, IGHV1-69, CST5, APOA4, IGFBPL1, CGB8, CA6, PCSK1, INSL5, IGHV8-51-1, PROC, REG3A, PLA2G10, OOSP4A, FASLG, LBP, GZMA, PRSS58, MMP8, DEFB119, OBP2A, C1QB, IGKV6D-21,
IGHV3-53, LCN15, CGREF1, PSG6, SIGLEC6, MASP1, CD99L2, NID2, LGI4, IGHA2, HMSD, PGLYRP3, ITIH6, IL17RA, CCL11, CILP2, IGLV1-50, SCG2, BPIFB1, IGHV3-64D, GUCA2B, MST1, IGHV1-3, CXCL8, AGRP,
IFNAR2, CPA2, PLA2G2C, WNT6, CER1, ADAMTS16, PRSS38, PIGR, C1RL, SIRPD, XYLT2, DHRS4L2, CPB1, KRTDAP, ADAMTSL4, ACRV1, MXRA5, DEFB106B, COL4A4, OLFM1, C17orf67, HMGB1, CLEC18C, COL8A1, PRXL2A,
IGHV3-74, ADISSP, IGKV6D-41, EDDM3A, ANGPTL2, CX3CL1, BCHE, RNASE7, ARSF, OLFML2B, CAMP, LYG1, SRGN, FAM3B, LEFTY1, PLA2G5, SERPINE1, PRSS53, GREM2, ADAMTS20, EDDM13, BMP5, LGALS3BP, WNT10B, LPL,
IGLV2-11, FST, SPACA5, VWF, CHSY1, MYDGF, LCN10, ISM1, KLK8, IGHG4, UTS2B, GDNF, PRSS3, CPN1, STC2, SFRP4, SPINT1, FCN3, BRINP3, IL12A, WNT4, BRINP2, UCN2, ADGRB1, FGF9,
NELL2, PRSS2, LY6G5B, EGFL7, MUC5B, DMP1, LGI2, GDF10, IGKV1-33, RS1, FGFR2, CCL7, SLAMF1, PM20D1, IGHV1-58, METRNL, ADGRG1, LTA, DEFB134, FAM237B, PSG3, IGKV2-28, PCOLCE, CBLN3, MMP12,
CBLIF, APOA2, IFNL1, IGHV1-45, IL1A, IGKV5-2, PF4V1, GAL, CLEC3A, NTF4, IFNA13, LUZP2, EBI3, RNLS, APLN, NICOL1, SERPINA1, DEFB107B, TNR, EPPIN-WFDC6, CSF2RA, ART4, IGKV3-7, IGLV6-57, NETO1,
GIP, ENTPD6, IGFBP2, BMP4, SSC4D, APOA1, ALB, HHIPL2, IL1R1, CCL25, WIF1, BTC, NXPH1, TECTB, CCL19, CCN6, MINPP1, CXCL17, DCD, TLL2, CSN2, GSN, FAM24A, COL6A6, ZP3,
TNFSF14, IGKV1-9, LTBP4, SEMA3C, BGN, CD274, IGHV3-43, OMD, IL33R, APOD, LGI1, RNASE12, BPI, CPQ, IFNA7, KLK12, COPA, PI16, IL19, MMP26, TPSAB1, LOXL1, IGHV4-28, NOG, MFAP5,
DRAXIN, PCDH12, IHH, SPINT4, CATSPERG, IGHV3-38, CA10, C9, IGHV7-4-1, BMP1, MEPE, TCF4, PTK7, IGLON5, IL36A, LCN8, SNED1, MFGE8, IGHV4-30-2, RLN1, OXT, OC90, CST9, RBP4, FGF20,
HGFAC, COL14A1, PCSK9, CST8, IGHV2-70, DPP4, CPA3, IGHV4-34, IL17F, IGHV1-69-2, KLK2, NAMPT, INHBA, MMP25, IGKV1-27, ADAMTS3, DEFB118, IGHV3-20, DIPK2A, NID1, TGFBR2, VSTM4, CD160, SPAG11B, NPS,
CLU, TAFA4, FOLR2, IGKV1-16, MTCL2, IL7, MLN, ST8SIA4, COL6A1, HBEGF, ADAM23, LAMB4, CDNF, ADAMTS17, TPSB2, DEFA1, HDGF, AGGF1, VASN, CCER2, SERPINF2, COLEC10, NENF, MUCL1, IFNB1,
GNLY, S100A7, OOSP3, DCN, C2, COL6A3, COL6A2, FGF8, IGLV1-51, PRSS48, CKLF, INHA, CTRC, CFH, CEL, SPINK13, KLK9, IL6, CBLN4, SERPINI1, CHI3L2, HAPLN1, A1BG, XCL1, IGKV1D-39,
ANGPT1, ANGPT4, ZP1, IL23A, AZGP1, RSPO2, DEFB136, RNASE3, JCHAIN, LRCOL1, LILRA5, FBLN7, JAM3, TGFA, FOLR3, CRTAP, CSN3, ULBP2, ADAMTS4, DEFA6, LOXL3, IGFL1, ADIPOQ, GDF1, RNASE1,
PRB3, NPTX2, LOX, SCGB1C2, IFNL4, PNLIPRP1, MET, B2M, WFDC9, MMRN2, TNF, MSMP, PRELP, PSG2, IGHV4-4, APOC2, C1QTNF9B, NODAL, DEFB106A, RNASET2, TNFSF10, SCUBE1, PCSK6, VGF, MUC1,
CR1L, LPO, RNASE6, AMY1C, NTN5, PROK2, CRB1, SCGB2B2, NDNF, CHI3L1, SMPD1, WNT7A, VWA3A, CST1, CTRL, LTBP1, IGLV3-32, CFHR2, PTHLH, WNT3A, ZP4, ST8SIA2, IGKV2D-29, IL38, NPY,
IGLV8-61, COL17A1, COL5A1, ALKAL1, OTOG, CLPSL2, MMP1, COL4A2, BDNF, ODAPH, IL22, ANGPTL7, COL21A1, SEMA3A, PRSS33, HPSE, SLURP2, GHRL, GAS6, NPPB, ALKAL2, GPI, TSLP, COCH, C1QL4,
NXPH2, CXCL5, BMP8A, SOST, IL4R, IGHA1, SCPEP1, NOTCH2NLC, CPA4, ABHD15, ADM, REG4, IGHV3-49, CCN1, MMP11, PTPRS, ENTPD5, WNT9B, FUCA2, VASH1, ASIP, SOFU1, NPW, PLA1A, EFEMP2,
TINAG, F7, KL, SELENOP, SPOCK3, APOC1, SERPINB1, PGF, IGKV2D-30, BPIFA1, SBSN, CETP, IL17C, KIR2DS4, PON3, ENAM, CLEC3B, IFNE, VEGFC, GKN1, LDLRAD2, C1QL3, CD55, FBLN5, ITLN1,
THBS2, LGALS9, GH2, DNASE1L2, CELA3B, SDC1, IGLV5-37, ELN, TNFRSF25, FGF3, PRSS36, TAC1, NELL1, IGKV2D-40, GZMB, F13A1, COL11A2, EDN3, NRG4, MMP13, LY86, CPA6, SPP1, DNASE1L3, ADM5,
C18orf54, C4B, COL11A1, GLIPR1L1, PLA2G12A, PKD1, AMY1A, APELA, LOXL2, EDN2, ZG16, CRHR2, IGSF10, MMP9, CPAMD8, CPB2, IGLC2, IL17B, HTRA1, ADAM12, MDK, TNFRSF11B, WNT9A, XCL2, ZPBP,
FAM180B, DEFB121, MMP3, IGHG1, BTBD17, OVCH2, SPESP1, PINLYP, RELN, PROS1, APOL4, LIPI, CPN2, EFEMP1, IGLV7-46, F3, CGB3, F11, CST2, ADAMTS13, SVBP, ART5, NRTN, IGHV2-26, SEMG1,
PDGFC, RSPO4, PGRMC1, SFTPD, SERPINE3, NAPSA, THEM6, IGKV3D-15, ITIH3, SFRP5, LALBA, IGLV9-49, LILRA2, IGHV3-11, INHBB, SPATA20, GNRH2, COL2A1, HLA-E, DEFB135, APOC3, INS, RETN, HPR, MMP2,
FSTL1, LYZ, IGLV3-12, C1QL2, IGHV3-7, TLL1, TNC, IGKV1D-42, SPINK14, IL6R, CFHR1, LY9, MGAT4A, COL15A1, IL34, C1QTNF1, IGLV1-44, FOLR1, OLFML3, COL16A1, PRAP1, CCL28, ERVH48-1, WNT2, LYPD8,
CSF2, COL26A1, QSOX1, IGKV2D-26, OPTC, NTN1, GRP, IGKV1-5, AFP, TCN2, ANG, AMBN, VSTM1, LCN1, FKRP, IL11RA, PDGFA, IGHV3-13, PROK1, IGLV2-33, CTRB2, IFNG, APOC4, IFNL3, SERPINE2,
IGLV1-40, MGP, GASK1A, PLA2G2A, LYPD6, CELA2A, CLEC18B, LIPM, VEGFD, IL10, CCL1, CGB1, GRN, SPINK4, CD40LG, PIBF1, PLA2G3, LHB, STATH, PKD2, IGHM, ACP7, C4BPA, IGLV3-27, IFNA2,
SERPINA10, C8A, UCN3, CCL15, CES4A, SAA2, AMTN, OLFM2, GPX5, CST3, CXCL12, IGHV5-51, PI3, SCGB2A2, HAPLN3, ANGPTL3, REG3G, EPDR1, DEFB123, CPXM1, MAPT, TGFBI, ADAMTSL1, NTS, PLGLB2,
C1QC, LIPG, CST9L, EPCIP, VWDE, C4A, IGHV3-64, PRSS23, HTRA3, TRH, SCUBE2, CTHRC1, VWC2L, SFN, RLN3, GKN2, IGHD1-1, COL10A1, CLEC18A, SEMA3D, PDGFB, CELA2B, REN, CNTN2, HHLA1,
VSTM2L, ADM2, MMP21, NXPE4, ANXA2, LAMA5, BTD, FGF6, C1QA, IGHG3, CFB, IGFBP5, DEFB131B, FREM3, CCL16, NRG2, DAND5, FGF7, HPX, IGFBP4, PATE4, HAMP, DEFB130A, BMP15, CCN5,
SPACA3, OVGP1, C8B, NRCAM, PSORS1C2, FCER2, KLK3, GP2, COL27A1, LTBP2, APOF, WNT8B, ADAMTS2, ADCYAP1, IGLL5, PLAT, IGLV4-3, IGLV10-54, SSC5D, HMGB2, PATE3, COL9A3, DKK2, MMP10, COL4A6,
PCOLCE2, C1QTNF4, ERAP2, ADAMTS12, PCSK2, KAZALD1, SCGB1A1, PRSS16, CFHR5, LGI3, TFPI, NHLRC3, SBSPON, QPCT, COL9A2, B3GAT1, PSG11, PRSS51, DKKL1, HRG, FGF10, MZB1, CALCA, ADA2, LAMC2,
THBS4, WFDC6, PRSS1, OIT3, IGLV3-16, CELA1, FGB, RARRES2, WFDC1, IGKV4-1, GNRH1, BPIFB2, SPINK8, COL1A1, FAP, CEACAM16, CCN3, NTF3, IL4, CHADL, PDCD1LG2, RNASE11, IGHV7-81, NRG1, IGLV3-1,
GPHA2, BMP10, PTH, IGKV6-21, IDE, GHRH, IGKV3-15, PKDCC, ZP2, FGF18, ENHO, C6, GFER, SLIT2, TINAGL1, EPO, IGHV2-5, IGKV1D-43, SECTM1, DMKN, TSPEAR, MEGF6, SPARC, OTOS, IGLC3,
FGF5, SEMA3G, DEFB127, FCGR3B, GDF11, IL36G, GPX7, IGHV1-69D, OAF, DEFB103B, QRFP, IGHV3-23, RGMA, VSTM2A, LRP8, IGF2, TFF1, GPX6, EMILIN1, F13B, VWA5B1, OTOR, INHBC, SERPINI2, PRL,
ESM1, CGB7, LY6K, DEFB104A, DKK3, VTN, CLCF1, PF4, PRB1, KLK15, CRISP3, GREM1, DEFA4, HMCN1, KLKB1, IL15RA, LRG1, AMELX, IL13, DEFB105B, POMC, SMOC2, COL12A1, C4BPB, PZP,
PIP, MEP1B, CGB5, LAMC3, IGKV1-8, CCL17, FAM3A, PRADC1, KIAA0319, LACRT, ADAMTS10, GAST, TMPRSS2, SST, RBP3, COL5A3, PATE2, COL7A1, MYOC, IL17A, SOD3, MPEG1, SULF2, IL26, FGF16,
PATE1, PILRA, OLFM4, FSTL5, IGKV3D-20, ECM1, LCN6, FGA, KRT10, GFOD1, IL36RN, ADAMTS15, NTN3, IL5, CCL13, IGFL4, CELA3A, KLK11, IGIP, EPYC, NXPE3, MMP20, LGALS1, SPINK5, S100A12,
FGFBP2, AMY2A, IL1RN, CRP, MS4A13, PROZ, KLK13, LEFTY2, TIMP1, TMPRSS13, IGLV2-23, CCL2, ACAN, EPGN, COL24A1, LEP, NMI, ITIH4, OGN, FSTL4, SCGB1C1, SLURP1, APCS, IGLV2-14, PPBP,
COL22A1, PLA2G2D, ORM1, C1QTNF5, IGFBP3, TGFB1, CLPS, LOXL4, PI15, PCDHA10, SAA1, BMP6, IGHV5-10-1, BMPER, LCN9, PCDHA1, SCG3, PGA5, FAM20C, CRTAC1, SMPDL3A, CD300H, TMEFF2, IGLV5-45, BPIFC,
PAM, STC1, SFTPB, PGA4, CCN2, COLEC11, MMP24, PRSS8, IGKV3-20, TNFRSF18, HPSE2, SPINK9, CXCL10, ASPN, SPX, ENPP1, CNDP1, TAFA3, PMCH, DKK1, SCN1B, BMP7, CD5L, LYZL2, IFI35,
ACP3, APOE, CFD, IL25, FGF1, C1S, CTRB1, NMB, DEFA3, CRISPLD2, COL4A3, PTX3, CXCL9, PCYOX1L, FCMR, IAPP, CLEC19A, FNDC1, PRG3, SCT, SPOCK1, IFNK, TSKU, DEFA5, IGHV1-24,
HTN3, WFDC10B

Gene class: Predicted secreted proteins
